LEUTX (leucine twenty homeobox)
Homo sapiens, ChEA3 tissue library, all tissues

Content: genes co-expressed with the factor in samples of this tissue

Co-expressed genes (300):
PRAMEF15, CTB-25J19.1, HNRNPCL2, PRAMEF11, PRAMEF25, PRAMEF4, MBD3L3, PRAMEF5, PRAMEF9, PRAMEF14, ZSCAN5B, MBD3L2, PRAMEF6, PRAMEF22, KHDC1P1, ZSCAN4, ZNF679, TPRX1, PRAMEF27, KLF17, HNRNPCL3, DUXA, PRAMEF19, HNRNPCL1, RP11-554D14.4,
RP11-88I21.1, PRAMEF18, PRAMEF17, HNRNPCL4, PRSS58, RP11-321E2.13, KHDC3L, ZNF735, TRIM53BP, PRAMEF20, RP11-432M8.17, RFPL4A, C1DP4, PRAMEF12, FOXR1, DPPA5, PRAMEF1, MAJIN, RFPL1, KHDC1L, ZNF280A, IL17B, PABPN1L, RP11-265D19.6, BRDT,
RP11-1217F2.22, PKD1L3, SSU72L2, CCNE1, ZNF296, FAM151A, ACTL8, TRIM53AP, SSU72L5, C1DP2, AC005682.6, CCNA1, SPMIP9, TRIM43CP, TRIM43B, ZP4, OOEP, OXT, OR8G5, ARGFX, ZNF479, RP11-432M8.11, CFAP58, SPMAP2, SSU72L4,
RP11-366M4.19, KHDC1, NLRP13, ZIM3, HTR3C, GDF9, HDGFL1, NLRP4, RFPL2, OR8G3, FIGLA, ATP5PBP7, ZNF728, ZNF723, COX4I2, H1-7, LRRC38, MSRA, GIP, DPPA3, SLC6A5, AC009060.1, SERTAD3, ZP2, CNBD1,
SIAH1, RFPL4AL1, EOLA2, TUBB8P8, PCP4L1, DPPA2, NAA11, HIPK4, TAS1R1, MAGEB3, DMRTB1, DNMT1, H1-1, TMEM92, ATP1B3P1, H1-8, TRIM43, SSX4, SSX4B, TRIM75, TLE6, RHEBL1, RP11-257K9.8, SSX2, ALLC,
LYPD4, ALPG, ZP1, RP11-748H22.1, PARL, RP11-561N12.2, FMR1NB, CXorf49, CXorf49B, TUBB8P11, OOSP2, GINS3, IQCJ, NANOGNB, TRIM60, TOX2, TOR1B, THAP11, MFSD2A, GTF2A1L, RIIAD1, LHB, GPATCH3, TRIM51BP, AURKC,
MFAP1, RBMY1A1, SERTAD1, RPL10L, BZW1P2, CDK7, RP11-402P6.13, RP11-78F17.3, TUBBP5, GPHA2, ZNF705EP, ALOXE3, AC010091.1, HNRNPA1P8, RP11-24M17.3, BIK, SOX15, RPL36, RP11-402P6.12, TUBB7P, TRIM61, ABCC6P1, YRDC, GSC, TUBB8P6,
TTC9C, IGHVII-44-2, SSU72L6, SNAPC2, RP1-253B10.1, CCDC116, C19orf67, AC004813.1, TRIM49, DPPA3P2, PDCL3, RPS13, ZNF705A, MEIKIN, TUBB8P7, TCF24, AC073333.1, AC013268.3, TMEM252, AKIRIN2, AC226119.4, ZP3, CCNB1, TFIP11, CENPA,
RP11-102M11.1, DCDC2, RPL19P11, H2AC1, SAXO1, TRIM51, SKOR1, EIF4E1B, TSKS, CNNM2, VCX, PHF13, ELOBP2, TIMM8A, SLC38A8, RPS5, KPNA7, CTD-2186M15.1, RPSAP3, SAP18, FAM90A12, ARB2BP, OTX2, MAD2L1BP, PRR20C,
KLHL15, FRAT2, FAM90A24, IL17D, B3GNT2, ATG101, ZNF132, RPL28, FAM9A, SPDYC, SPESP1, GBX2, GTF2E2, AKAP8, KPTN, PNLDC1, C19orf53, TNFSF12-TNFSF13, DUSP12, TPT1, KIF2C, TEX19, TECTA, BYSL, NLRP11,
AC008810.1, AL135745.1, HROB, AC026248.1, ZNF668, PHF23, HHLA2, MKRN6P, MAGEA2, SNAI1, ZNF878, ATG14, TXNL4B, STIL, YPEL2, YPEL5, POLR3H, ZNF473, CSAG4, DPRX, TPRXL, C6orf52, RP11-215A19.2, ZAR1, ZNF833P,
TCL1A, RPL39P40, MANF, TOPORS, FBXO5, NOC2LP1, RNF113A, ZAR1L, CUL2, FTLP14, ATP5PBP3, RP11-723O4.6, NRBF2, EIF5, BCL2L2-PABPN1, RP11-529J17.3, ZNF597, USP7, EIF1AD, ZNHIT3, DCLRE1B, RBM8A, THAP1, PPP1R3B, FBXL12
